# ganglioside GP1c binding

Organism: Rattus norvegicus
Source: Gene Ontology annotations
Aspect: molecular function
Evidence codes: ISO sequence orthology

Binding to ganglioside GP1c.

Genes annotated directly (1):
- Psap (prosaposin): enables, ISO

Identifier: GO:1905577
Parent terms: is a carboxylic acid binding; is a ganglioside binding
